# ascospore-type prospore assembly

Organism: Candida dubliniensis CD36
Source: Gene Ontology annotations
Aspect: biological process
Evidence codes: IEA electronic annotation

During ascospore formation, the process in which each haploid nucleus becomes encapsulated by a double membrane.

Genes annotated directly: acts upstream of or within, IEA (4):
VPS34, HSE1, VPS27, PGA4

Further genes annotated to more specific terms (8):
- CD36_12670 (SNAP receptor)
- CD36_46130 (sorting nexin 1)
- CDC10 (septin)
- CMD1 (calmodulin)
- SEC14 (phosphatidylinositol/phosphatidylcholine transfer protein)
- SEC8 (exocyst subunit)
- SSO2 (syntaxin)
- VPS17 (retromer subunit)

Identifier: GO:0031321
Synonyms: ascospore-type prospore formation
Parent terms: is a developmental process involved in reproduction; is a cellular component assembly involved in morphogenesis; is a meiotic cell cycle process; part of ascospore formation
Child terms with annotated genes: ascospore-type prospore-specific spindle pole body remodeling (2); ascospore-type prospore membrane formation (7)
